primary ovarian insufficiency 8
Rattus norvegicus, Alliance of Genome Resources disease annotations

A primary ovarian insufficiency that has material basis in homozygous mutation in the STAG3 gene on chromosome 7q22.

Identifier: DOID:0080865
Synonyms: POF8; premature ovarian failure 8; primary ovarian failure 8
Parent terms: is a autosomal recessive disease; is a primary ovarian insufficiency
Evidence codes: IEA electronic annotation

Associated genes (1):
- Stag3 (STAG3 cohesin complex component): implicated via orthology, IEA based on STAG3 (Hsa)
